# Leber congenital amaurosis 15

Organism: Mus musculus
Source: Alliance of Genome Resources disease annotations
Evidence codes: IEA electronic annotation

A Leber congenital amaurosis that has material basis in mutation in the TULP1 gene on chromosome 6p21.3.

Associated genes (1):
- Tulp1 (TUB like protein 1): implicated via orthology, IEA based on TULP1 (Hsa)

Identifier: DOID:0110189
Synonyms: LCA15
Parent terms: is a autosomal recessive disease; is a Leber congenital amaurosis
